# ZNF626 (zinc finger protein 626)

Organism: Homo sapiens
Source: ChEA3 tissue library, prostate
Content: genes co-expressed with the factor in samples of this tissue

Co-expressed genes (300):
ZNF611, ASPA, ZNF529, PARP8, ACTR3C, POU5F2, THAP6, LRP2BP, ZNF486, ZNF506, GPR155, FAM47E, ZNF585A, TAB3, CTD-2554C21.2, SPATA17, CTD-2245F17.3, ZFP14, ZNF431, SLC35A3, ZFP3, ZNF321P, ZNF555, TRIM33, NPAP1,
GCC2, MINDY2, RP11-226E21.4, MTMR10, CTCFL, ZNF233, ZNF667, RAB3IP, LHFPL5, ZNF704, CA5B, ZDHHC15, SLC60A2, EVI5, ZC3H6, NOTCH2NLA, FBXL20, ZNF333, INO80D, PRDM5, TTC34, ZNF493, TRMT10B, DELEC1, EFHC1,
PLEKHA5, IGFL4, SPATA6L, DMAC2L, RSPH3, CCDC171, F2RL3, SANBR, ZNF292, FRRS1L, ZNF442, ATAD2B, ZNF430, NPHP3, HOOK3, PDLIM5, TIGD1, PLA2G4C, IRAK1BP1, ZNF283, PIK3C3, ZNF790, ADH4, MBD5, MYO9A,
ZNF880, RP1-274L7.4, BAZ2B, ZNF674, CARD8, FMO5, SLC25A53, SLC6A20, RP11-453N18.1, PIAS2, ZNF224, AC000367.1, NHLRC2, ZNF773, EPC1, GPALPP1, CTD-2311M21.2, RYR3, PXYLP1, GRK3, GTF2IP7, DPY19L3, TET2, KCND3, SMAD4,
TRIM13, GK5, ZNF713, EFCAB6, CD302, DDI2, ZNF383, AGO3, ABCA9, CREBRF, FAM221A, PLCB1, INTS6, PLA2R1, ZNF280D, ZNF891, ZNF44, ZNF660, L3MBTL1, AP3B2, MACROD2, ZNF439, LRRC19, C2orf81, CHP2,
FARP1, STON1, CHN2, KLF8, ZNF793, SLC1A6, NXNL2, CORIN, CCDC30, RNPC3, NEK5, ZNF594, AC156455.2, BCLAF3, GALR1, LRCH3, TSPAN19, ZNF37A, AMN1, DET1, TMC2, WHAMMP3, CHMP1B2P, TUT7, TEX9,
ZNF470, FAM9C, HCAR1, SERPINA10, ABRAXAS1, GNE, ZNF347, GPLD1, MAGI2, NIPAL2, APOL4, SLFN12L, PARD3B, ZNF677, TBCK, B4GALNT2, FNTA, DAAM1, KLHL6, PM20D2, FCRL5, SBF2, ZNF136, CCDC66, LCN15,
UTY, HLA-DQA1, RPL32P3, PRKCH, NIBAN3, PCDHGA8, CPEB3, ZNF564, CDKL5, ZNF345, OPRM1, ZNF26, OLA1P3, RORA, PTCHD1, TRIM72, ZNF382, ERVW-1, APOL6, FAM227A, FBXO25, SMG1, ESRRG, MDM4, PAPPA,
ARHGEF38, ZNF250, LPP, ACSBG1, KRABD5, ZNF234, ZNF154, FRA10AC1, TXLNGY, MACF1, N4BP2L2, TYW5, GOLGA2P5, RP11-484L7.2, ZNF570, ITK, AC002429.5, USP49, POC1B, SCIN, TRMT9B, LRRC74B, ZNF527, ADGRE2, PPM1K,
HYCC2, ADAM32, IKZF3, PDE6A, ZNF546, ZNF774, ZNF788P, ZBTB20, ZNF813, RP11-504P24.3, ZNF85, C5AR2, ZNF587, CLK4, ZNF814, RP11-646I6.3, NFIB, ABCA6, SCRG1, ZNF528, ZNF8, CEP68, KIF6, SP100, MAPK10,
RBM47, PHC3, PXMP4, AP000769.1, ZNF117, ZNF549, SMIM31, ARID1B, ZNF562, SZT2, GVQW1, ZNF568, ZNF37BP, MYSM1, PGBD4, GPM6B, CYP20A1, AAK1, ICA1L, ALG13, TPH2, PPARA, USF3, GARRE1, SMIM8,
ZNF785, MPV17L, ZNF708, KATNAL2, WHAMMP2, ZNF619, ZNF200, THADA, GPR137C, ZNF559-ZNF177, ZNF844, AP4S1, ZNF552, PCCA, NOPCHAP1, AC024560.3, ZNF613, SPEF2, RRN3P3, IGSF6, ARHGAP15, GABPB2, MTRFR, ATP8A1, CFLAR
